regulation of protein autophosphorylation
Homo sapiens, Harmonizome dataset GO Biological Process Annotations 2025

Any process that modulates the frequency, rate or extent of addition of the phosphorylation by a protein of one or more of its own residues. (Gene Ontology, GO_0031952)

Link: http://amigo.geneontology.org/amigo/term/GO:0031952
Set type: biological process
Association: gene-biological process associations from curated gene annotations
Measurement: association by literature curation

Genes (14):
PDGFB, MVP, ADIPOQ, MOB1B, TOM1L1, VEGFA, ERRFI1, CHORDC1, RAP2A, PDGFA, RASSF2, GPNMB, NEK10, EPHA7
